Organism: Homo sapiens
Source: DSigDB
Evidence: PubChem bioassay activity

Targets (1):
- AHR (aryl hydrocarbon receptor): AhR Potency (uM) 18.6647 uM; Potency 20.9422 uM; AhR Potency (uM) 24.3365 uM; Potency 27.306 uM

Compound: 2-Naphthalenamine
